PMEPA1
Homo sapiens, Harmonizome dataset Pathway Commons Protein-Protein Interactions

prostate transmembrane protein, androgen induced 1. This gene encodes a transmembrane protein that contains a Smad interacting motif (SIM). Expression of this gene is induced by androgens and transforming growth factor beta, and the encoded protein suppresses the androgen receptor and transforming growth factor beta signaling pathways though interactions with Smad proteins. Overexpression of this gene may play a role in multiple types of cancer. Alternatively spliced transcript variants encoding multiple isoforms have been observed for this gene. [provided by RefSeq, Dec 2011] (NCBI Entrez Gene Database, 56937)

Link: http://www.ncbi.nlm.nih.gov/gene/56937
Set type: interacting protein
Association: protein-protein associations from low-throughput or high-throughput protein-protein interaction data
Measurement: association by data aggregation

Genes (5):
- AR (androgen receptor)
- CAND1 (cullin associated and neddylation dissociated 1)
- NEDD4 (NEDD4 E3 ubiquitin protein ligase)
- UBC (ubiquitin C)
- UBQLN4 (ubiquilin 4)
